# PMC2860348__F1

Organism: Homo sapiens
Source: Harmonizome dataset PFOCR Pathway Figure Associations 2023
Set type: pathway

p38 MAPK mediates the transcriptional response to stress (Pathway Figure Optical Character Recognition, )

Genes (31):
- NFKBIZ (NFKB inhibitor zeta)
- FOXA2 (forkhead box A2)
- TGIF1 (TGFB induced factor homeobox 1)
- ID2 (inhibitor of DNA binding 2)
- MAFF (MAF bZIP transcription factor F)
- PAX1 (paired box 1)
- RUNX2 (RUNX family transcription factor 2)
- FOS (Fos proto-oncogene, AP-1 transcription factor subunit)
- MYC (MYC proto-oncogene, bHLH transcription factor)
- FOSL1 (FOS like 1, AP-1 transcription factor subunit)
- ATF2 (activating transcription factor 2)
- SOX9 (SRY-box transcription factor 9)
- FOXG1 (forkhead box G1)
- ID1 (inhibitor of DNA binding 1)
- EGR1 (early growth response 1)
- FOSB (FosB proto-oncogene, AP-1 transcription factor subunit)
- GATA6 (GATA binding protein 6)
- ID4 (inhibitor of DNA binding 4)
- SMAD7 (SMAD family member 7)
- FOXD1 (forkhead box D1)
- SOX2 (SRY-box transcription factor 2)
- LHX5 (LIM homeobox 5)
- JUN (Jun proto-oncogene, AP-1 transcription factor subunit)
- EGR2 (early growth response 2)
- JUND (JunD proto-oncogene, AP-1 transcription factor subunit)
- DDIT3 (DNA damage inducible transcript 3)
- FOXC1 (forkhead box C1)
- NFATC1 (nuclear factor of activated T cells 1)
- ATF3 (activating transcription factor 3)
- HOXC12 (homeobox C12)
- IRF1 (interferon regulatory factor 1)

Study: PMC2860348
Link: https://pfocr.wikipathways.org/figures/PMC2860348__F1.html
